Organism: Homo sapiens
Source: miEAA, miRBase Seed family mature

microRNAs (1):
- hsa-miR-4486

microRNA set: CUGGGCG
